proline-rich region binding
Xenopus tropicalis, Gene Ontology annotations

Binding to a proline-rich region, i.e. a region that contains a high proportion of proline residues, in a protein.

Identifier: GO:0070064
Parent terms: is a protein binding
Aspect: molecular function
Evidence codes: IBA biological aspect of ancestor

Genes annotated directly (1):
- garem1 (GRB2 associated regulator of MAPK1 subtype 1): enables, IBA
